Organism: Homo sapiens
Source: Enrichr library Virus-Host PPI P-HIPSTer 2020
Set type: human proteins that interact, or are predicted to interact, with a virus or viral protein
Resource: http://phipster.org/

Genes (16):
GLYATL2, ESR1, NPM1, FN1, PSMD4, BAG3, PTS, HNRNPK, SRC, ELAVL1, RPS20, UNG, SUMO2, GRB2, YWHAZ, RPS2

Set: Human betaherpesvirus 6 U81, uracil-DNA glycosylase (gene: U81)
